Organism: Homo sapiens
Source: Rat Genome Database disease ontology annotations
Evidence codes: IAGP association of genotype and phenotype

Genes annotated directly (1):
- MCFD2: IAGP from ClinVar; IAGP from OMIM; IAGP PMID:17610559; 1 more

Disease: Factor V and Factor VIII, Combined Deficiency of, 2
Identifier: DOID:9008839
Synonyms: F5F8D2; FACTOR 5 AND FACTOR VIII, COMBINED DEFICIENCY OF, 2
Parent terms: is a factor VIII deficiency; is a factor V deficiency
